Organism: Mus musculus
Source: miEAA, miRTarBase mature

microRNAs (1):
mmu-miR-758-3p

microRNA set: Dact1
